Relations of Homo sapiens DEK in curated interaction databases, through Pathway Commons

DEK interacts with ACE2 (BioGRID) [PMID 34709727, 36057605]; ACTL6A (BioGRID) [PMID 35831314]; ACTR1A (BioGRID) [PMID 35831314]; ALYREF (BioGRID) [PMID 35831314]; AMPD2 (BioGRID) [PMID 35831314]; AP2A1 (HPRD) [PMID 12595566]; APEX1 (BioGRID) [PMID 28986522]; ARGLU1 (IntAct) [PMID 30698747]; ARHGAP20 (IntAct/BioGRID) [PMID 32203420]; ARHGAP24 (IntAct/BioGRID) [PMID 32203420]; ARHGAP42 (IntAct/BioGRID) [PMID 32203420]; ARHGEF26 (IntAct/BioGRID) [PMID 32203420]; ARMC8 (BioGRID) [PMID 29911972]; ASXL2 (BioGRID) [PMID 33995658]; BAZ1B (BioGRID) [PMID 16603771, 35831314]; BIRC3 (BioGRID) [PMID 30948266]; BMI1 (BioGRID) [PMID 26468281]; BPTF (BioGRID) [PMID 26344197]; BRD2 (BioGRID) [PMID 30554943, 36736316]; BRD3 (BioGRID) [PMID 30554943]; BRD4 (BioGRID) [PMID 30554943, 32416067, 35987950]; BSG (BioGRID) [PMID 34709727]; C19orf33 (BioGRID) [PMID 35831314]; CAND1 (IntAct/BioGRID) [PMID 21145461]; CAPRIN1 (BioGRID) [PMID 35831314].
DEK interacts with CBX1 (HPRD) [PMID 17158748]; CBX3 (BioGRID) [PMID 34079125]; CBX5 (HPRD) [PMID 17158748]; CD274 (BioGRID) [PMID 32941674]; CDC14B (IntAct/BioGRID) [PMID 27880917]; CDC42 (BioGRID) [PMID 31478661]; CDK2 (BioGRID) [PMID 21319273]; CDK8 (IntAct/BioGRID) [PMID 32707033]; CENPA (BioGRID) [PMID 34079125]; CFTR (IntAct) [PMID 29924966]; CHD4 (BioGRID) [PMID 28977666]; CIT (BioGRID) [PMID 31586073]; COPS5 (IntAct/BioGRID) [PMID 21145461]; CREBBP (BioGRID) [PMID 15987677]; CSNK2A1 (IntAct/BioGRID) [PMID 22113938, 32707033, 35271311, 36736316]; CSNK2A2 (IntAct/BioGRID) [PMID 23455922, 32707033, 35271311, 36736316]; CSNK2A3 (BioGRID) [PMID 36736316]; CSNK2B (BioGRID) [PMID 35271311]; CUL7 (BioGRID) [PMID 24711643]; DAXX (IntAct/BioGRID) [PMID 12140263, 32545337]; DCPS (BioGRID) [PMID 29478914]; DDRGK1 (BioGRID) [PMID 32807901]; DDX21 (BioGRID/HPRD) [PMID 17158748, 35831314]; DHX15 (BioGRID) [PMID 22939629]; DHX16 (IntAct/BioGRID) [PMID 30021884].
DEK interacts with DNAJC9 (BioGRID) [PMID 33957083]; DOT1L (BioGRID) [PMID 35850772]; DPF2 (BioGRID) [PMID 35831314]; E2F3 (IntAct) [PMID 23071688]; EED (BioGRID) [PMID 24457600]; EFTUD2 (BioGRID) [PMID 28515276]; ELAVL1 (BioGRID) [PMID 19322201]; EP300 (BioGRID) [PMID 15987677]; ESR1 (IntAct/BioGRID) [PMID 21182205]; ESRRA (IntAct) [PMID 23071688]; EXOSC2 (BioGRID) [PMID 22939629]; EZH2 (BioGRID) [PMID 27634302]; FBXO32 (BioGRID) [PMID 33462405]; FBXW7 (BioGRID) [PMID 29346117]; FMO2 (BioGRID) [PMID 22242598]; FOXA1 (BioGRID) [PMID 27926873]; FOXC1 (BioGRID) [PMID 34551306]; FTSJ3 (BioGRID) [PMID 22939629]; FURIN (BioGRID) [PMID 34709727]; GANAB (BioGRID) [PMID 22863883]; GATAD2A (BioGRID) [PMID 35831314]; GNS (BioGRID) [PMID 35831314]; GPATCH11 (IntAct/BioGRID) [PMID 32296183]; H1-1 (BioGRID/HPRD) [PMID 16696975, 17158748]; H1-2 (HPRD) [PMID 17158748].
DEK interacts with H2AC20 (BioGRID) [PMID 16696975]; H2AX (HPRD) [PMID 17158748]; H2BC10 (BioGRID/HPRD) [PMID 17158748, 34079125]; H2BC21 (BioGRID) [PMID 16696975]; H2BC4 (BioGRID/HPRD) [PMID 17158748, 34079125]; H2BC6 (BioGRID/HPRD) [PMID 17158748, 34079125]; H2BC7 (BioGRID/HPRD) [PMID 17158748, 34079125]; H2BC8 (BioGRID/HPRD) [PMID 17158748, 34079125]; H2BC9 (IntAct/BioGRID) [PMID 30021884]; H3-3A (BioGRID/HPRD) [PMID 17158748, 36089195]; H3-3B (BioGRID/HPRD) [PMID 17158748, 36089195]; H3-4 (BioGRID) [PMID 20850016]; H3C1 (IntAct/BioGRID) [PMID 12140263, 16696975, 29568061, 36089195]; H3C10 (IntAct/BioGRID) [PMID 12140263, 16696975, 29568061, 36089195]; H3C11 (IntAct/BioGRID) [PMID 12140263, 16696975, 29568061, 36089195]; H3C12 (IntAct/BioGRID) [PMID 12140263, 16696975, 29568061, 36089195]; H3C2 (IntAct/BioGRID) [PMID 12140263, 16696975, 29568061, 36089195]; H3C3 (IntAct/BioGRID) [PMID 12140263, 16696975, 29568061, 36089195]; H3C4 (IntAct/BioGRID) [PMID 12140263, 16696975, 29568061, 36089195]; H3C6 (IntAct/BioGRID) [PMID 12140263, 16696975, 29568061, 36089195]; H3C7 (IntAct/BioGRID) [PMID 12140263, 16696975, 29568061, 36089195]; H3C8 (IntAct/BioGRID) [PMID 12140263, 16696975, 29568061, 36089195]; H4C1 (IntAct/BioGRID) [PMID 12140263, 16696975, 30804502]; H4C11 (IntAct/BioGRID) [PMID 12140263, 16696975, 30804502]; H4C12 (IntAct/BioGRID) [PMID 12140263, 16696975, 30804502].
DEK interacts with H4C13 (IntAct/BioGRID) [PMID 12140263, 16696975, 30804502]; H4C14 (IntAct/BioGRID) [PMID 12140263, 16696975, 30804502]; H4C15 (IntAct/BioGRID) [PMID 12140263, 16696975, 30804502]; H4C16 (IntAct/BioGRID) [PMID 12140263, 16696975, 30804502]; H4C2 (IntAct/BioGRID) [PMID 12140263, 16696975, 30804502]; H4C3 (IntAct/BioGRID) [PMID 12140263, 16696975, 30804502]; H4C4 (IntAct/BioGRID) [PMID 12140263, 16696975, 30804502]; H4C5 (IntAct/BioGRID) [PMID 12140263, 16696975, 30804502]; H4C6 (IntAct/BioGRID) [PMID 12140263, 16696975, 30804502]; H4C8 (IntAct/BioGRID) [PMID 12140263, 16696975, 30804502]; H4C9 (IntAct/BioGRID) [PMID 12140263, 16696975, 30804502]; HDAC1 (HPRD) [PMID 17158748]; HDAC2 (IntAct/BioGRID) [PMID 12140263]; HDGF (BioGRID) [PMID 21907836]; HEXIM1 (IntAct/BioGRID) [PMID 24981860, 29845934]; HLA-A (HPRD) [PMID 9684994]; HSPA6 (HPRD) [PMID 17158748]; INS (BioGRID) [PMID 32457219]; IRF2BP2 (BioGRID) [PMID 22863883]; JUN (IntAct) [PMID 25609649]; KAT2B (BioGRID) [PMID 15987677]; KAT6A (BioGRID) [PMID 33995658]; KHDRBS2 (BioGRID) [PMID 17643375]; KIF13B (IntAct/BioGRID) [PMID 30021884]; KIF14 (BioGRID) [PMID 31586073].
DEK interacts with KIF15 (IntAct/BioGRID) [PMID 30021884, 34280614]; KIF20A (BioGRID) [PMID 31586073]; LCOR (IntAct/BioGRID) [PMID 27705803]; LGALS9 (BioGRID) [PMID 31995728]; LILRA3 (HPRD) [PMID 17158748]; LIN28A (IntAct) [PMID 34816099]; LMNA (BioGRID) [PMID 32344865, 34079125]; LRRFIP1 (BioGRID) [PMID 35831314]; LRRK2 (IntAct/BioGRID) [PMID 31046837]; MACROH2A1 (BioGRID/HPRD) [PMID 17158748]; MAPT (IntAct) [PMID 35063084]; MEN1 (BioGRID) [PMID 35850772]; MEPCE (BioGRID) [PMID 29845934]; METTL14 (IntAct/BioGRID) [PMID 29507755]; MMGT1 (IntAct/BioGRID) [PMID 26496610]; MYC (IntAct/BioGRID) [PMID 23071688, 35013218, 36424410]; MYCN (BioGRID) [PMID 35013218]; MYH10 (BioGRID) [PMID 35831314]; MYO1C (BioGRID) [PMID 35831314]; NCL (BioGRID) [PMID 35831314]; NFATC2 (BioGRID) [PMID 27637333]; NOP56 (IntAct/BioGRID) [PMID 26496610]; NR2C2 (BioGRID) [PMID 30463901]; NR5A1 (IntAct) [PMID 24635384]; NRP1 (BioGRID) [PMID 34709727].
DEK interacts with NUPR1 (BioGRID) [PMID 32780723]; OBSL1 (BioGRID) [PMID 24711643]; OGT (BioGRID) [PMID 32994395]; PAK4 (IntAct) [PMID 29100370]; PARP1 (HPRD) [PMID 17158748]; PHF1 (IntAct/BioGRID) [PMID 27705803]; PHF14 (HPRD) [PMID 17158748]; PLEKHA4 (BioGRID) [PMID 31091453]; POLR1D (BioGRID) [PMID 35271311]; POU5F1 (BioGRID) [PMID 26687479]; PPP1R12A (BioGRID) [PMID 35831314]; PPP4R3A (BioGRID) [PMID 35831314]; PRAMEF2 (BioGRID) [PMID 34593639]; PRC1 (BioGRID) [PMID 31586073]; PRKN (BioGRID) [PMID 35256949, 35509820]; PRMT5 (HPRD) [PMID 17158748]; PRP4K (BioGRID) [PMID 35831314]; PRPF40A (BioGRID) [PMID 35831314]; PTPN12 (BioGRID) [PMID 22863883]; PYM1 (BioGRID) [PMID 22939629]; RAD21 (BioGRID) [PMID 22145905]; RAF1 (BioGRID) [PMID 36244648]; RAN (HPRD) [PMID 17158748]; RBM25 (BioGRID) [PMID 35831314]; RBM8A (BioGRID) [PMID 35831314].
DEK interacts with RBPJ (IntAct/BioGRID) [PMID 25609649]; RCC1 (HPRD) [PMID 17158748]; RNPS1 (BioGRID) [PMID 35831314]; RPL10 (IntAct/BioGRID) [PMID 26496610]; RPL37A (BioGRID) [PMID 22939629]; RPS6 (BioGRID) [PMID 34079125]; S100A9 (BioGRID) [PMID 22939629]; SF3B1 (BioGRID) [PMID 35831314]; SFN (BioGRID) [PMID 17361185]; SH2D3C (IntAct/BioGRID) [PMID 31980649]; SMARCA4 (BioGRID) [PMID 35831314]; SMARCA5 (BioGRID) [PMID 35831314]; SMARCB1 (BioGRID) [PMID 35831314]; SMARCC1 (BioGRID) [PMID 35831314]; SMARCC2 (BioGRID) [PMID 35831314]; SNRNP70 (BioGRID) [PMID 29802200, 35831314]; SPOP (BioGRID) [PMID 25278611, 28805822, 29996942, 31771591, 34795264]; SRRM1 (BioGRID/HPRD) [PMID 10908574, 35831314]; SRRM2 (HPRD) [PMID 10908574]; SRSF2 (BioGRID) [PMID 10908574]; STAU1 (BioGRID) [PMID 30948266]; TAX1BP1 (BioGRID) [PMID 33545068]; TCF7L2 (IntAct/BioGRID) [PMID 30833792]; TFAP2A (BioGRID/HPRD) [PMID 12595566]; THRAP3 (BioGRID) [PMID 22939629].
DEK interacts with TMED9 (BioGRID) [PMID 22939629]; TMPRSS2 (BioGRID) [PMID 34709727]; TOP1 (HPRD) [PMID 17158748]; TP53BP1 (BioGRID) [PMID 22990118]; TPT1 (IntAct) [PMID 27607350]; TRIM55 (BioGRID) [PMID 31391242]; TRIM63 (BioGRID) [PMID 31391242]; TRIM67 (BioGRID) [PMID 36215168]; TRMT10A (BioGRID) [PMID 35831314]; TSR1 (BioGRID) [PMID 35831314]; TUBA1B (BioGRID) [PMID 35831314]; TXNL1 (BioGRID) [PMID 35831314]; UBE2K (IntAct/BioGRID) [PMID 30021884]; UBE3A (BioGRID) [PMID 29511261]; UFL1 (BioGRID) [PMID 32807901]; ULK3 (IntAct/BioGRID) [PMID 32707033]; UPF1 (IntAct) [PMID 11546874]; USP14 (BioGRID) [PMID 30425250]; USP15 (BioGRID) [PMID 35831314]; UTP14A (BioGRID) [PMID 22939629]; VCP (BioGRID) [PMID 35562734, 35831314]; VTN (BioGRID) [PMID 22939629]; WDR5 (BioGRID) [PMID 33022573]; WDR77 (HPRD) [PMID 17158748]; XPO1 (BioGRID) [PMID 26673895].
DEK interacts with XRCC5 (HPRD) [PMID 17158748]; XRCC6 (HPRD) [PMID 17158748]; ZC3H18 (BioGRID) [PMID 29298432]; ZDHHC5 (IntAct) [PMID 31402609]; ZIK1 (HPRD) [PMID 8910362]; ZNF330 (BioGRID) [PMID 34079125]; ZRANB1 (BioGRID) [PMID 35944360].
DEK is affected by ribosomal RNA (IntAct) [PMID 12769854, 14681455, 15558034, 16514417, 16603771, 21326359 and 7 more].
DEK is in a complex with ALYREF (CORUM) [PMID 11118221]; BAZ1B (IntAct/CORUM) [PMID 12769854, 14681455, 15558034, 16514417, 16603771, 21326359 and 8 more]; DDX21 (IntAct/CORUM) [PMID 12769854, 14681455, 15558034, 16514417, 16603771, 21326359 and 8 more]; ERCC6 (IntAct/CORUM) [PMID 12769854, 14681455, 15558034, 16514417, 16603771, 21326359 and 8 more]; MYBBP1A (IntAct/CORUM) [PMID 12769854, 14681455, 15558034, 16514417, 16603771, 21326359 and 8 more]; MYO1C (IntAct/CORUM) [PMID 12769854, 14681455, 15558034, 16514417, 16603771, 21326359 and 8 more]; RBM8A (CORUM) [PMID 11118221]; RNPS1 (CORUM) [PMID 11118221]; SF3B1 (IntAct/CORUM) [PMID 12769854, 14681455, 15558034, 16514417, 16603771, 21326359 and 8 more]; SMARCA5 (IntAct/CORUM) [PMID 12769854, 14681455, 15558034, 16514417, 16603771, 21326359 and 8 more]; SPEF2 (CORUM) [PMID 16603771]; SRRM1 (CORUM) [PMID 11118221].